UDP-glucose transmembrane transporter activity
Xenopus tropicalis, Gene Ontology annotations

Enables the transfer of a UDP-glucose from one side of a membrane to the other. UDP-glucose is a substance composed of glucose in glycosidic linkage with uridine diphosphate.

Identifier: GO:0005460
Parent terms: is a pyrimidine nucleotide-sugar transmembrane transporter activity
Aspect: molecular function
Evidence codes: IBA biological aspect of ancestor

Genes annotated directly (1):
- slc35b1 (solute carrier family 35 member B1): enables, IBA
